GO0045217 cell cell junction maintenance
Homo sapiens, miEAA, miRWalk GO mature

microRNAs (3):
- hsa-miR-296-3p
- hsa-miR-378a-3p
- hsa-miR-595
